Gene list: MAZ
Organism: Homo sapiens
Source: Harmonizome dataset JASPAR Predicted Human Transcription Factor Targets 2025
Set type: transcription factor
Association: target gene-transcription factor associations predicted using known transcription factor binding site motifs
Measurement: association by computational motif search
MYC-associated zinc finger protein (purine-binding transcription factor).  (NCBI Entrez Gene Database, 4150)
Link: https://ncbi.nlm.nih.gov/gene/4150

Genes (2500):
CST3, GTPBP6, BSPH1, SLC25A6, TMEM87B, RNF212, BRD3OS, SLC39A13-AS1, ZNF200, TLE2, TTLL12, POFUT2, TRPM4, CDC42EP5, CTAG1B, MIA3, KLK6, TBCD, PAOX, PRR20E, CACNG6, MAZ, ASMTL, LRIG1, COL6A1,
CFAP410, SLC15A3, ZNF71, ZFR2, TRIM6-TRIM34, KLHL26, TUBGCP2, SHANK1, CHCT1, SCYL1, ATXN1, CTDSPL, PCBP3, PATZ1, NRXN2, NOTCH2NLB, C1D, RSRC1, TAOK3, PRSS33, KLHL21, CHTF8, DERPC, MYO1E, GDF11,
UBQLN4, TOX3, NPIPA8, CACNA2D3, GKN1, BEX2, WIZ, ZNF846, DMRTC1B, ZIC2, SHANK3, PTPRN2, ATXN2L, CHD6, LGALS12, MTRR, TMEM132B, RAD21L1, NCAPH2, TCF7L2, SHD, IFT25, ZBTB2, CHKB, DCHS1,
ETF1, SLITRK2, NFATC1, HNRNPC, PPP3CA, KCNN4, MARCHF9, HMGN1, SEL1L3, TULP1, MAPK3, SUN1, TNNI3, CSNK1D, ADCY6, WNT6, KCNB1, H4C15, SLC25A23, CLASP1, TMC4, SCAMP2, FBXO36, HDDC2, FAM9A,
UNC13D, RGS9BP, KLHL22, AP1S3, SHTN1, SSC5D, MERTK, ISM1, EOLA1, PHF23, FARP2, SYNCRIP, MAOA, ELF2, TNIP2, ASAP3, LONP1, SEMA4D, BAIAP2, TCF3, PER3, ZBED1, DHRSX, ATP6V1E2, HOXC10,
FIGNL2, MSTO1, ASH1L, RAB3B, TMEM255A, LAMC1, PRKAR1B, ZSWIM9, TRERF1, MBD1, LRRC42, FBXL16, GPR153, POLR2J3, PSD2, ORC4, B4GALNT4, CLTCL1, NBPF10, ILRUN, ZBTB22, USP49, NALF1, WDR81, UNCX,
CACNB1, SMAD7, SLIT3, IRF2, TMSB15C, WIPI1, RRM2B, CYP27C1, LYPD2, SEC16A, NMT2, ADGRB1, EDF1, GPR173, ALS2CL, TSTD1, FLRT1, USF2, SP3, SOX1, MYBPC2, CCNI, ATP4A, HSD17B14, HMGA1,
FBXW4, SHOX2, SRCIN1, USP22, GNG7, MAP3K12, ONECUT2, TSC22D4, ALKAL2, RIMS2, STK32A, COL18A1, PITPNA, TMEM253, SMIM1, CDON, SLC17A7, AHDC1, ELFN2, CCNQ, SYNGAP1, SEMA5A, GALNS, ATOSB, GRID1,
FXYD6-FXYD2, ATXN10, RAB40B, SMARCA1, PRDM12, PPFIA2, BCL11B, MAP3K9, ELFN1, RNPC3, RBMS1, MMP23B, CTXN1, PANX2, IGSF3, LRFN1, VCY, BMP2K, LOXL4, MRC2, ATP2B4, CERS6, RBFA, FNBP1, POGZ,
HDGFL3, HDHD3, HSPA1A, TMSB15B, CTAG2, DBN1, CLCF1, OTUD7A, CIMIP3, FMNL3, RAB11FIP4, KCNQ3, CHD9NB, RPH3AL, PAQR7, SHISA9, RCAN2, ABI1, IL11, ANHX, ABL2, HNRNPUL2, CACNA1S, BRD10, COX6B2,
PHF21A, EHMT2, SSBP2, OLFM2, ZNF395, ZBTB9, STRN4, FOXO6, LRRC4B, LY6H, DPYSL2, PNMA2, XKR4, RARRES2, KLF10, TSEN34, CFAP90, SYCP2, SAMD1, ZNF524, ZBTB20, ST20-MTHFS, PRSS51, ADGRL1, ZNF784,
AK8, TCL1B, RAPH1, ARFGEF2, SLC6A4, CBX4, BICDL2, ARHGAP35, CBLN1, UNC79, BTBD7, UBXN6, LRRC3, CDH2, POU2F2, RHOD, CSNK2A2, LRRN2, ZNF787, SCUBE1, KCNJ11, NRAS, ZYX, SIX4, NPHP4,
DNMT3A, ARF3, UBE2Q1, NDRG2, TTC9C, RET, STARD13, TSSK3, FGF21, TFDP1, TVP23C-CDRT4, SETD5, RCOR1, MCF2L, PKD1, RHPN2, SEMA6B, PDGFA, RASGRP2, ARHGAP21, RARG, GDNF, CYB5R3, OC90, ELAVL3,
PITPNM3, ZBTB7B, MAD2L2, FLT4, PLPPR2, CDKN2A, GPC1, TMEM130, KCNJ4, PDS5A, PLIN4, FAM219A, PPP4R1, GLB1L2, PLEKHA7, MOGAT1, CRLF1, CEP57, NSD3, PCDH1, HOXA4, RALY, MAP2K2, PRKCA, HCN2,
NTF4, FAM240C, FAM131B, FUT1, KPNA1, DUSP16, LARP1, C1QTNF5, CRTC2, KCNH2, GRB10, CHST9, UBIAD1, GAL3ST3, POTEF, ZNF480, VEGFC, SAP130, ADAMTSL5, CYRIA, TCAF2, CADPS2, DYRK1B, NRCAM, ARL8A,
MYO10, PACSIN2, PPIP5K1, ZNF768, CACNA1H, ASPG, LHX6, RTN4RL1, SLC6A20, PEBP4, A4GALT, SHC2, CEP170B, MYO18A, LMNB2, MAPK8IP2, HELZ2, STK39, AEBP1, TMEM200C, DOCK6, CNKSR3, FKRP, MMP24, RORA,
SLC25A25, TMEM160, H2AB2, COX6A2, ANAPC4, PPP1R1A, METTL27, SMIM10L2B, DCDC2C, STAU1, RCAN1, LRRC75A, SCO2, QTMAN, THRB, CDK18, WDR59, LYNX1, SBK2, RABEP1, PRAF2, FRRS1L, UBL4A, KANSL1, NOL4L,
ISYNA1, SLC35B2, LY75-CD302, NOTCH3, HES7, KCNH8, SRRM5, COL5A3, TFR2, TDRP, XPO1, HHIP, EMD, ZNF337, SPRED3, CASKIN1, MELTF, RAPGEF5, INPP5A, ITGA5, LAMTOR2, KCNH4, ZNF592, GPR161, SCAI,
NFKBIE, CD209, LCORL, PKN1, HCST, SLC44A4, ZNF274, KMT2B, PKN2, SNAPC4, BCL3, AGRN, GNPDA1, PARD3, TMUB1, SCRT1, LOC390937, PRSS35, NTN3, ST3GAL1, FGR, FKBP8, EZH1, BRD1, GIT1,
OLFM1, KLF15, TEAD4, NOTCH1, TSPAN32, LOC102724428, SPTBN1, NAIF1, ANK1, ABCD1, HTR1D, B3GAT1, SLC22A23, CHST1, DLGAP3, CORIN, VIPR2, IRS1, GOLGA6L22, BICD2, DOP1B, TAF5L, PAX7, WDFY3, PRELP,
USP24, NUCKS1, RPS6KA3, CDK19, PYCR2, CMIP, SH2D5, ENO3, ACVR2B, LYNX1-SLURP2, MSL1, UBE2M, REEP6, RASSF2, NTRK3, AP1G2, MAP1LC3B, HPN, ELMO1, DNAAF3, SPPL2A, DTX1, AGPAT2, VKORC1L1, TMEM141,
ULK4, ENAH, HAUS7, EPB41L2, PGAM4, HNRNPA2B1, RASA4, RASA4B, LOC102724560, NABP2, IGF1R, DEAF1, VPS9D1, FBRSL1, MBOAT2, DOK5, CPNE1, CASZ1, HOMER3, ATXN3, CDH15, MECOM, RSPO3, EPN1, ESRP1,
PLPPR3, FOXP4, DOK7, GINS1, ABHD12, SSX2IP, KMT2D, RAB35, GGN, PIP4K2B, PTPRN, SV2A, NANOS1, BBLN, RPUSD1, RNASEH2A, EEFSEC, CD99L2, SLC25A37, SEPHS1, PTGIR, MSRB1, KHSRP, NGB, LTBP3,
GATD1, FSTL1, HUNK, MYL9, MRPL41, RGS12, TMEM59L, MRPL38, DLK2, DENND4B, HSPBP1, NEXMIF, KLHDC3, PRRT4, SAP30L, ZHX1, PXDN, NEFH, LGR4, DGKE, AMZ2, SV2C, PNMA6F, EGFR, XKR7,
ANKRD33B, TMEM275, REPS1, IGLON5, FBXO44, BRD4, ZNF652, SYT13, RDH5, RPS6KA5, GNL1, SCGB1C2, MYCBP2, URB2, WNT7A, MARCHF6, HMX3, GEMIN7, FBXO41, LMF2, ANKRD28, IRF2BPL, CBX2, DEDD, ACAN,
SALL1, DUX4, NMNAT2, NAPSA, SAE1, CHRNB4, CDV3, IGDCC3, PIEZO1, PROC, MBD5, LILRA6, SNX33, MEX3B, NONO, POLK, MFSD12, UPF2, SLC75A1, RMI1, DDX3X, GPR155, SCARF2, MED13L, AMFR,
C1QL4, ZFP36L1, SYT5, GDPD5, PXMP2, SH3D19, KCTD7, DRC4, MAFG, SOCS1, KCTD9, SDC1, PPIE, NCKAP5L, LAMA1, SMIM44, L1CAM, MARCKSL1, PCBD1, KLF12, UFSP1, HYOU1, MAX, FAT3, ATP8B2,
MYORG, PDZD2, NFYB, CHRFAM7A, AXIN2, PRICKLE1, STX1A, PNMA6E, FAM89A, PHF13, CLDN7, PTCH1, SLC6A3, DOCK11, AK3, EPPK1, RFFL, DCUN1D3, ERI2, LAMA4, STX6, CD24, BNC2, KCNK9, TAF9,
AK6, CRYGN, JAZF1, NLRP3, ID2, DLG5, ZSWIM6, SHB, USP35, RHBDF1, USP34, LMX1B, COL11A2, ZNF598, CCDC40, SPIB, HTR1A, CABP2, RRAGD, SKIDA1, DSC3, LINGO1, FAM193B, TCEA2, FBXL20,
TRMT61A, YY1AP1, UNC93B1, TMIE, RBFOX2, UBTF, WDR86, GALNT9, DIDO1, SPIN2B, GOLGA6L25, SEMA4G, MOGAT3, CRLF2, NBPF14, MICALL2, ANKRD44, ADAMTS16, GNAQ, LARP6, PPP1R3E, GNG12, CNIH3, IFT81, NIN,
IGFBP6, GPR143, SHROOM2, ICOSLG, MCTP1, SOWAHD, CERS1, USP12, PXDC1, VEGFB, OGA, DSTYK, ZCCHC24, USF3, PTBP3, CTIF, AKT3, MAPKAPK2, KDM1B, TPMT, ATXN7L3, HSPG2, HYAL3, NAA80, SIM2,
NCOA2, POTEB3, SPIN3, GNG13, RHOXF2, LHFPL6, ACE, MAPK11, DPEP2, E2F2, LRRC27, ZNF316, TLX1, NIPSNAP1, ZZZ3, PRDM8, ULBP3, HOXB9, PIK3C2B, LGALS7B, EIF3J, IRX3, NCALD, MEGF8, PRAC1,
RING1, TMEM184A, FADS6, LINS1, LRRC45, MAB21L4, TLR9, SRRM4, ZNF703, CDK4, BACH2, SCN9A, TXNDC5, MAP4K3, SP7, SHMT2, TCN2, PES1, PABPN1L, PDE4C, AKT2, SLC6A9, MAGEA1, SULT4A1, IRX1,
FBN3, CPNE7, LRP6, NUMA1, SH3BP4, AGPAT3, TJP2, PEAR1, LRRC23, KDELR2, DNLZ, LILRB2, DDN, UBE2R2, DPCD, ALX4, SPPL3, POC1B-GALNT4, H3C7, F13A1, RSF1, RAP1GAP, CT45A8, SLC12A7, LY6L,
SEC14L3, ZMIZ2, ZNF83, NKD1, SOWAHB, MCRIP1, SEPTIN6, GRIPAP1, CSRNP2, RRBP1, ANPEP, SAMD4A, NAB2, ANKRD50, MYLK3, KCTD11, TMED1, ARMCX2, SYN2, WIPF1, ASAP1, RIPOR3, RAB11FIP2, AKR1B10, HDAC9,
P3H3, HES6, SLC25A14, PLCB3, SLC12A4, SLC32A1, CCM2, SBNO1, IRX4, ARID4B, CRTAC1, SYNE3, GRIFIN, IFITM10, ADAM10, MINDY4, NEMP1, DAND5, TKT, PPM1J, SLC43A2, KMT5B, ZBTB18, WAPL, LPAR1,
EBF4, FXYD5, ABHD11, MBNL3, GSAP, UBL3, LPAR2, SOX18, NPW, DDX19B, AARS1, E2F8, TFE3, SMPD3, USP6NL, FBXL14, ENTHD1, PNKP, LRP12, HID1, BCL6B, ADAM11, FAM76B, ZFP36, ANKRD13B,
GFPT2, HDGFL2, DLEU7, SDK2, TBC1D4, HGFAC, FZD5, COL4A3, MYZAP, UBE2S, GPR176, NPC2, NTN4, JPH1, DCAF5, MMP16, ZFYVE1, TRIM3, DACT3, TVP23A, MTA3, ADAMTSL4-AS2, SUZ12, DENND1A, PHF10,
BCKDK, CTDSP2, CDK17, PNPLA3, CLOCK, SLC38A2, NNMT, SELL, MAP3K1, MAGEC2, SPOP, ELL2, ASIC4, LAMTOR3, ZFPM1, CREB3L4, LRATD2, PRICKLE2, LAMA5, ARGLU1, FOXP2, TNFSF12-TNFSF13, ZEB2, YWHAZ, CENPT,
HRH3, GLIPR1L2, NR3C2, POU6F1, TMEM18, SHISA6, TMEM265, EEF1A2, STK32C, CX3CR1, PCSK4, NHSL3, SERPINA1, DMPK, KATNAL2, NOL4, HDAC5, FBXL3, FOXA1, TRIB1, GYS1, MLXIPL, DHH, B3GNT9, LHX9,
CPNE2, DLX6, NFX1, DMRTA2, DHX15, TLCD2, SPI1, EPOR, KIAA0319L, KIF21B, COL11A1, ZNF384, STN1, STON1-GTF2A1L, RTN4RL2, PKMYT1, CHST15, MMEL1, TSHZ2, EGFL7, SORCS2, ARTN, KDM6A, CBX1, PLIN3,
CDC34, TRPM5, KCNQ1, AMDHD1, YBX2, KIAA0930, KLF13, FEM1C, SPATA31A6, GPR25, GSK3B, CDH22, MUC1, FZD7, MYO19, TENM4, RNASEH2C, SUMO2, CHD4, STK40, SNAP29, NCAM2, APBA1, PGAP3, PTPN6,
COPS7B, MTCH1, BCLAF3, EPS8L1, PSME4, DCUN1D2, ZNF521, NUMBL, GJA4, ATP6V1A, FAM171A1, ADAMTS4, FAM110C, TMEM132A, ADM5, PTPMT1, FXYD3, RNGTT, GRIP2, HACL2, HLX, RHOC, KCND3, CRHR2, SDK1,
PHIP, IFITM5, ANKRD36B, INSR, SYTL2, GPANK1, STX2, ELOVL7, LHX4, S1PR2, LLGL2, B4GALNT1, TFEB, COPZ2, NXN, ADGRA3, ATRNL1, CNN3, LHX3, TEDC2, TTC39A, NCBP3, TEX22, XKR6, RALGDS,
PRPS2, PLA2R1, KDM5B, RUVBL1, INA, MROH6, EDIL3, FAM174C, KCTD21, FYTTD1, SMAD2, RNF157, PRXL2B, CDC25B, CENPB, BATF3, ATG2A, HRC, MEX3D, CACFD1, NACAD, SPATA31A7, SPATA31A5, HCN4, CHEK2,
NKX3-1, TCF19, CCHCR1, COL4A4, CFAP20, SNRPD2, TMEM215, STAU2, MDK, HOMER1, AMOTL2, CPSF7, SDHAF2, PBX3, PURG, DCC, FAM135B, ATL2, ARHGAP30, DCLK1, SLC26A1, TEKTIP1, ARMC10, ROGDI, GALR2,
GAREM1, AKIP1, DENND2B, KMT2C, DNMT3B, RC3H2, RAB29, SNTG2, CEACAM4, GPRIN1, TRA2B, SCAMP5, LRCH2, SPOCK3, GALP, MMACHC, RIMS3, REV1, HDAC7, SH2D3A, SOX9, LMNA, PRSS8, FOXP1, DUSP4,
ACTN1, FAM171A2, VANGL2, RGS17, RRP12, ZNF260, TET3, FLOT1, KCNIP2, VSIG2, DDTL, ERICH6, SUSD6, BEGAIN, RBM12, TMEM240, SCN3B, DENND4A, ARHGAP39, TSPAN9, ABCF2, H2BC6, MEGF6, IGFBP4, CHD1,
EIF6, DIRAS1, EGFLAM, C3, TTC7A, EFNB3, NCDN, ABCC8, AK7, CNOT12, CEND1, OPTN, PRSS56, SAR1A, CELSR3, RAD21, GPRIN2, HJURP, PRRT2, CCDC3, CDCA2, BIRC6, GRIN2C, NXPH4, SAMD14,
RHOG, HSPA1L, PPP1R1B, ARSD, CCDC88A, RFX7, MYO9A, HIP1, DBNDD1, LNX1, PMF1-BGLAP, KCNK13, MBOAT7, HS3ST5, SPAM1, LRRC3C, TTC6, CDKN2D, HP1BP3, FRMD3, WRAP73, RAX, PHLDB3, FNDC4, LRP8,
CYBA, NYNRIN, GAL3ST4, DAXX, FNDC5, SIN3A, SLC10A3, ASPHD1, HAND2, TONSL, NAA50, TMEM256, SOX13, TNFRSF25, RBM14-RBM4, FAM217B, DDX6, SLC48A1, SLC7A14, PYGM, EHD2, TLE1, SRGAP2C, SRGAP2, MAGI3,
SPIN2A, MEIS3, CBL, FBXO46, ATP5PD, AIM2, SCAPER, WRNIP1, PKP3, ZNF644, ABCB10, EFS, MFAP4, NHERF1, TGFB3, PIANP, ACYP2, COL8A2, CALY, TELO2, SH2B3, LARP4B, DIPK1C, TXNL4A, BCOR,
RTP3, RAP1GDS1, DAPK3, CORO6, CREBBP, IRF3, FKBP10, CCDC158, TNFRSF14, NLGN2, EPHA6, PLAG1, CHRND, SELENON, STYK1, NCOA3, SCX, GAD2, CD99, WNT10A, CSRP2, DZIP1L, CYTH1, RGL2, HOXB4,
ERCC2, KLK15, CST5, AP2A1, UBE2N, CAMK2D, STON2, BAG1, CORO2B, BAZ1B, ERAP1, JAK1, DESI2, NSMF, ARHGAP40, HNRNPD, PRKCZ, WLS, HSPA13, PRDM4, AHCTF1, CLSTN1, GGTA1, ZBTB12, AAMDC,
MTNAP1, TJP1, KPNA4, SQSTM1, HAX1, UBE2G1, CDYL2, ANKRD11, TEX13B, WNT3A, STX1B, MEAF6, PROP1, HERC3, DISC1, CPXM1, PTK7, KCNA3, SERGEF, LTBR, GPBP1, DIPK2A, TRPM7, SIRT6, RASAL1,
RASSF1, RTN2, ESX1, ERRFI1, GPRC5B, CNTN4, DPEP3, DHCR24, PDZD4, NAT14, HMGB2, TAMALIN, GMPPA, SLC22A16, BLACAT1, LYL1, ADCY9, NDUFAB1, KRT15, MAFA, SH2D3C, ELF4, NPLOC4, FBXL13, ABR,
CHCHD7, NFE2, COPZ1, RNF39, PNCK, RPL15, DIPK1A, MTA2, B3GALNT2, FOXJ1, SMG5, TMEM79, ACSL1, HIBCH, XYLT1, ARID5A, PPP6R1, PSMD13, SIRT3, HNRNPLL, DHX33, RBL1, CUX2, SMARCD2, POLR1D,
WRN, TUBGCP3, ISM2, NDUFAF6, SLC35G5, NEUROG2, MAP3K5, NOVA2, KCNG3, KMT2A, JAKMIP1, EVA1B, DUSP9, PITPNM2, WNT10B, KCNH6, PRKAA2, PLPP3, SPDYE10, MAML3, PPAN-P2RY11, ANKS6, RGL3, GAPDH, KRT10,
TMEM271, SYCE1, SYP, MELK, CCDC102A, CYTH3, RGS19, OPRL1, CACNG7, WNT7B, DKK3, CD34, AGPAT4, PHF21B, CBX6, SBF2, RCOR2, SPATA31A1, TIMP2, PDE2A, BLTP2, PCDHA4, ERLN, RELA, DARS1,
DLGAP4, PRPH2, CCDC188, CERT1, TRIM8, LBHD2, TCEAL5, KLK1, NFKBIA, ADGRB3, HSD17B4, KCNC3, SEC63, ATP2B3, RFX4, STAC2, TTC21A, FBXW7, TIGD2, FAM13A, OXGR1, RAMP3, MAPK12, PITX1, IGF2BP1,
NPTX1, ATRX, ADD2, MNT, PFKL, NLRC5, LRRC75B, RFX5, MTUS1, CXXC1, PMAIP1, DUOXA1, KIAA1614, HNRNPR, ADCY7, KLHL5, RAB6B, P4HA3, SLC18A3, CSNK1G1, RFLNA, FHIP1A, GAB2, DGKD, GNG4,
KLHL14, IBA57, NAA38, PIM2, ZNF148, CST1, CERKL, NEUROD1, PPP1R9B, SEMA3B, NPFFR1, FBXL15, BTBD2, TLR5, SALL4, SNX29, ANKRD40, EEF1AKMT4-ECE2, NSUN5, SLC60A1, FBXO5, PITPNM1, LIN54, HOXC13, SHANK2,
RXRB, TBC1D16, FGF19, CIMAP1B, HSF4, RANBP17, MZT2A, EFNA2, ZC3H7A, OVOL2, IL27RA, SCAF4, NKX2-1, MSL3, FXYD7, LRTOMT, LRRC51, ATP5F1D, NPPC, HUWE1, P3H4, TSPOAP1, MYH6, FGD5, CARTPT,
TRPV3, CASTOR1, PTPN7, PTGR3, PHGDH, GIGYF1, APBB1, VDAC1, MYOZ3, RNF228, RPL8, ZNF513, RFX8, KISS1, AUNIP, GPR162, EPB41L3, DRP2, ANKRD36C, ZNF343, KNDC1, ASTL, SFMBT2, TMEM114, ASPNAT,
ZBTB17, METRNL, CYB561, METRN, ENO1, HRNR, DENND5A, SNX32, TMTC4, CASP6, CMTM6, ZNF124, CFAP91, SLC16A13, PICALM, CEACAM8, BCORL1, GART, ASB6, PPP1R14C, KCP, SYT6, ZNF547, ARHGAP20, NHLH1,
DRC5, KRTAP5-11, CELF1, ALPP, YWHAG, ZFHX3, EIF4E, MRGPRX3, ZNF318, SLC9D1, GAK, INCA1, SLC18A2, TFAP2A, NUP153, ASPDH, JOSD2, AKAP10, KIF21A, LRRFIP1, SPATA17, GRIN2A, SDC4, LEPROT, TCFL5,
ANKRD65, PPP2R3C, LRRC8B, MIS12, CD58, MTA1, SLC45A3, NT5C2, SIGLEC6, ANKRD13D, LSM5, AVL9, CARS2, SLC24A3, NPAS2, SLC41A1, CEP43, TRIM33, PARP3, MKKS, ASCL2, ANKRD24, DHDDS, CHST3, DYNLT1,
GSDMD, TIGD5, SLC1A2, ADIPOR1, TOLLIP, SLC17A5, ISCA2, RIPK2, TBC1D9B, POLR1A, TMEM35B, ARHGDIA, SOX8, LMF1, NKX6-2, HARBI1, FAM241B, TBC1D17, FBXL8, MRPL30, RBM4B, ITPK1, NCKAP1, HDDC3, GBGT1,
S100A9, EML2, TLCD3A, PROZ, SLC24A4, SLBP, PRSS58, PNMA5, MYCL, MANEAL, ESR1, AKAP8, FGF3, ATP2A3, ZFR, HNRNPU, PROCA1, KCNA7, POLE3, MMD, GUCY1A2, LAGE3, WASL, ASXL2, NKAIN2,
DOCK9, RIMBP3C, RIMBP3, TALDO1, LATS2, KRT18, PFKFB4, BCL2, ANKRD63, KLHL11, HIVEP3, PPIL6, VSTM4, SETBP1, OTUD4, CRLF3, HNRNPA0, APEH, DNHD1, USP9X, CCN3, EXPH5, ENHO, LMBR1, LZTS1,
SRXN1, ADGRG2, ZBTB7A, AQP5, AFDN, TEX38, ASIC1, SYDE2, DCAF1, PCBP1, KIAA1755, IGFALS, ZMYM3, RBMS2, TLE5, SGCB, ST8SIA3, TMPRSS9, PWWP2A, TCEAL6, MPC2, ZNF385A, TMCC1, FRMPD3, MOSPD1,
TPPP3, ACVRL1, KPNA2, LRRC4, TSEN54, PRAG1, SYT3, TENT5A, CLPX, ELOVL2, CELF3, PCGF3, FAM168A, COMMD3-BMI1, MTCL2, GABRA3, COL8A1, RABGAP1L, PRDM6, ABHD17B, KLK5, TRIO, PEA15, AP3D1, OSR1,
MEGF11, NGF, TBX6, FAM81A, GADD45B, RAX2, HR, SEMA7A, POLE, KCNC2, LAD1, BPTF, TUBB4B, COIL, CNN2, FUT7, TRABD, SCARF1, CAMK2N2, PDGFC, MYDGF, DMTN, ZNF625, MEX3A, GMIP,
ZNF629, PLXNC1, PCSK7, PLA2G2C, TEAD3, REL, YWHAE, MYBPH, TSPY10, LIMD2, SNX30, SCT, ATG12, ARL4C, AUTS2, SORCS3, PCDH17, LKAAEAR1, B3GALT1, ADCY4, PLEKHA2, ABO, GRM2, KDF1, DCSTAMP,
MKRN1, SLC2A4RG, UBTD1, MPPED2, IER2, STX10, CD63, SFMBT1, CD8B2, TUG1, SNAP91, CHRNA4, OCA2, SYNRG, FOXL2, DNAJC22, RPRD1A, SLC39A7, PLXNA2, ST6GAL2, CPLX1, HLA-C, CARD16, RPP40, ANXA6,
PAXX, NPAS4, PIK3R1, SCAF1, PMEPA1, NEDD8, NEDD8-MDP1, GMPR2, PCSK1N, PSG8, KCNMA1, BAHD1, GRIK3, CDK13, FYN, HOXC8, PRMT5, FBN1, RILPL1, RUVBL2, QRICH2, SPNS1, FAM131C, GOLGA6D, GOLGA6B,
REEP5, PPP1R14B, LGI3, SFTPC, PLCD1, RRAD, NRG3, GABARAPL2, PYCR3, CRACR2B, MYO5B, URGCP-MRPS24, ANXA8L1, TNPO3, RASGRF1, ASXL1, TMEM229B, TSPAN14, ATP2B1, ITPRID2, WNK1, STX5, TMEM116, RTBDN, MEIOC,
RAD17, ADGRE3, CAMSAP1, CATSPERQ, COG1, IQANK1, BNC1, CT45A10, FIBP, CAMK2G, UNC119, RBM10, ADAMTS8, TCEAL8, P2RX5, ATP9A, MMAB, CST4, SLC7A10, SYNDIG1L, CRABP2, DNAH3, HDAC8, BTC, ANXA4,
ATXN7, TRH, NRIP1, KCTD10, UBE3B, TMEM65, PRAC2, NARS1, LCAT, MAP3K14, MZF1, SNX4, TUBA4B, SMURF2, PTGER1, APOE, RAB20, ACKR5, FKBP1B, WDCP, FTL, MIOX, TXN2, TSPAN13, TTYH2,
KRT19, BCL2L2-PABPN1, ZNF860, PIGU, CSNK1E, NTAQ1, ASPH, LILRA5, CSK, INHBB, ZFP57, PPP1R3G, MAP4, COL6A3, EZH2, CEP55, FOXC1, DNM1, DTNB, CACNA1E, LEF1, CST2, TMEM119, SHE, TGFB1,
LGALS9C, MPRIP, OTOF, CLDN9, SP4, PLCB2, ELOVL6, TPSG1, MKNK1, MOB3C, LYN, ASMT, ACVR1C, LYPD3, TRIM21, PLEKHG3, HNF1A, TEX54, RIMKLA, TMEM44, LHB, ASB7, ETV3, NUFIP2, DEFB124,
FEM1B, FAM236C, TMEM61, PCYT2, SLC39A3, BAD, TRPV4, DUSP8, CHRM4, GALE, NAP1L5, GGCX, MAGEF1, PHKA2, MEF2D, CCNE2, H2BC4, KLF8, ADGRB2, DERL2, SYT1, TRAPPC1, CNTROB, PHETA2, PI4KA,
SOS2, FLT1, PANO1, GJD3, RHBDF2, ZNF248, TP53RK, SMCO4, CCDC166, PPARA, TGFBR3L, CDC42BPA, LYPD1, VAX2, DUSP13B, FOXL3, IVNS1ABP, PRIMA1, IRF6, IFFO2, VEZF1, EGR3, CKM, SPTAN1, QPCTL,
DNAJC21, H3C13, ADAM8, ANKMY1, CHSY1, SMIM17, ZSCAN29, CIAO3, PPP2R5B, DENND2D, ZNF367, MXRA7, H3-3B, DUSP7, HUS1, COMP, GPX1, SUSD1, FOXO3, RAPGEF1, ELOF1, TTLL11, GH1, TNFRSF18, PRKRA,
ANKS1B, ASAP2, KLRG1, IRF7, LLGL1, OAT, LPCAT4, TNFSF4, IGF2BP2, EPB42, PRKD3, DUOX2, KIAA0753, TXNDC17, CCDC186, RASGEF1C, TPRG1L, CACTIN, PDF, SYT2, PRR36, TGFBRAP1, NUDT3, DNMT1, LRPAP1,
HSF5, TMEM82, SPRING1, NAP1L1, PRRT3, PANK3, HARS1, OSTM1, RELN, CARD10, SMARCC2, SRPX, CASK, SLC27A3, CADPS, GNA15, PHPT1, PIP5K1C, EP400, KMT2E, PGBD5, MOXD1, RILPL2, STARD8, PABPC1,
TBX18, ABCC4, SPG7, SLC9A7, CGB8, TM9SF3, SLC25A5, CGB3, TGIF2-RAB5IF, CRACDL, ENTREP2, POLGARF, SAP25, ACADVL, ADAMTS17, S1PR5, ESRRA, FUCA1, DAGLA, PHLDA2, ITPR2, SLC2A8, IZUMO4, KIAA1217, ARHGAP32,
PAX9, ARL3, SFXN2, PDE9A, MEMO1, MIXL1, APPBP2, JMJD6, SULT2B1, VPS37B, CHRM1, UBR5, OMA1, FZD10, KCNT1, CLIP3, PRR12, SGCE, CYP2W1, MAG, THSD7B, MPP3, PLCXD1, RRP36, GPR132,
SFXN3, NFRKB, FAM131A, DNAJC14, ACTA1, RAB15, GMFG, DSCAML1, DOK4, SCRT2, GSE1, MTMR12, BARX1, IFI27L2, FN3KRP, IL2RG, LRRC37B, GTPBP2, MAD2L1BP, PSTK, SRFBP1, EIF4E1B, MYH11, LBR, DZIP1,
KCNJ14, NFAM1, DNAH2, YWHAH, DLK1, CDH24, NRBP2, OBSCN, UBE2E2, ZNF596, TMEM269, CHST14, EGLN3, SP9, KCNH3, UBE3C, PRKCE, TAL1, CASTOR2, FIZ1, ARPP19, EXOC3L2, SERTAD3, BMP7, CD55,
SEZ6L, WASF1, H2AC19, ZGPAT, TMEM88, TMEM54, PHLPP2, PRKCB, FGF14, HAPLN3, TP73, CWC25, CORO1C, WDR27, CIZ1, FOXL2NB, PLEKHH3, TMEM239, TUBB4A, ADCY8, PLEC, SLC39A11, DAAM2-AS1, MUC5B, HSPE1-MOB4,
KCNE3, CD302, PHF2, WDR47, RBM15, NAPB, TASP1, SENP7, GP1BB, BAG5, SRMS, NTF3, EMC3, TEC, UXS1, UXT, SLC29A2, TTC9, ZNF823, PIGP, GATAD2B, TMEM120A, MDGA1, TCERG1L, KYAT1,
TTBK2, SETD1B, LARGE1, ZNF697, OVOL1, CSRNP1, B3GNT7, TLN1, LSM14B, GFPT1, BRCC3, PPY, WDR1, SYNC, ZNF333, PRR18, NUDT16, IL6ST-DT, RAB11FIP1, ANKRD34B, CHADL, PTPRS, FBXO3, MPC1, PRLR,
METTL24, LFNG, PEMT, PARD6G, XPO6, DNAAF9, ANTXR1, PYGB, MSI1, HIC1, LOXHD1, ALMS1, MOB1B, COLEC12, NEFM, KRTAP10-11, POLR2E, SHISA2, CADM2, NT5DC3, LOC107987479, MYH7, HS3ST4, CLIP1, TSPAN7,
DAGLB, NCOA6, INTS12, ZNF746, DND1, CYS1, ZIM2, PEG3, TMCC3, TBX2, CDK9, RMND5A, COPS9, BTBD9, SELENOW, RALGPS2, RASAL3, ZDHHC20, CXCR3, ICAM5, FBL, RUMY1, RAB3IP, ZNF878, OGFOD3,
HEXD, MTPN, SLC12A9, GOLT1A, LHCGR, EIF2D, BCAM, AIDA, UNKL, ADAM33, USP13, CACNG8, SLC35D3, TRAPPC5, CT45A7, YES1, QSOX2, EHMT1, SLAIN1, E2F5, SLC25A22, STRA6, SCLY, AGAP5, LRRC8E,
NTSR2, MCAM, HIRA, NDUFS3, RBFOX3, MARCHF5, HYCC2, SH3BP5L, LRWD1, SIK3, CSF3R, TMBIM6, RELL1, RAN, ENTPD3, PPP1R18, S100A4, S100A3, DOCK10, RHBDL3, CXCL16, LCN10, ZBED4, FBLN2, SDAD1,
SOX10, TMEM187, OTULINL, CARD11, SPATA2L, ECEL1, IDH2, NDE1, MARF1, MYH9, HES4, APOA5, PRSS36, PGM3, GPNMB, SLC41A2, SESN1, CEP57L1, RHBDL2, PAXIP1, GIPC1, MYO1D, NUBP2, CAMK1D, WEE2,
DENND11, SDHB, VAMP8, LRRC14, RECQL4, SMKR1, POMGNT2, ZNF496, BRD3, CHML, RALA, DDI2, ILDR1, PCLO, SNAPC2, ACBD3, TNS1, DTX3L, RNF152, ANO9, CYREN, GPR68, TTC27, FRMD1, NUDT7,
CEBPB, SIX5, FHOD1, NPIPB2, GH2, FAM9C, MYOG, SLC4A7, CAVIN1, CHI3L1, PDLIM1, UBE3A, VPS26C, COLQ, HTR7, RNF24, INO80D, CAPN10, CPT1B, PPP2R1B, COL1A1, NIPBL, ADAMTS20, DGKI, LMCD1
